# riboflavin deficiency

Organism: Drosophila melanogaster
Source: Alliance of Genome Resources disease annotations
Evidence codes: IEA electronic annotation

A nutritional deficiency disease that is characterized by stomatitis, cheilosis, glossitis, conjunctivitis, and anemia, develops_from vitamin B2 (riboflavin) deficiency, has symptom red chapped lips, painful swollen tongue, sore throat, blurred vision, and fatigue, and has material basis in inadequate intake, endocrine disorder, liver disorder, alcoholism, and dialysis.

Associated genes (1):
- Rift (Riboflavin transporter): implicated via orthology, IEA based on SLC52A1 (Hsa)

Identifier: DOID:8454
Synonyms: ariboflavinosis; RBFVD; riboflavin deficiencies; riboflavin transporter deficiency type 1; RTD1; SLC52A1-RELATED CONDITION
Parent terms: is a nutritional deficiency disease; is a Vitamin B Deficiency
